Relations of Homo sapiens C14orf132 in MSigDB transcription factor motif sets, through Pathway Commons

C14orf132 has its expression controlled by CUX1; HNF4A; LEF1; MYC; NR2F2; PPARA; RFX1; SP1.